positive regulation of potassium ion transport
Homo sapiens, Gene Ontology annotations

Any process that activates or increases the frequency, rate or extent of the directed movement of potassium ions (K+) into, out of or within a cell, or between cells, by means of some agent such as a transporter or pore.

Identifier: GO:0043268
Synonyms: positive regulation of K+ transport; positive regulation of potassium transport; up regulation of potassium ion transport; up-regulation of potassium ion transport; upregulation of potassium ion transport
Parent terms: is a regulation of potassium ion transport; is a positive regulation of monoatomic ion transport
Regulates: positively regulates potassium ion transport
Child terms with annotated genes: positive regulation of potassium ion transmembrane transport (24)
Aspect: biological process
Evidence codes: IDA direct assay; IEA electronic annotation; ISS sequence or structural similarity

Genes annotated directly (9):
- ABCC8 (ATP binding cassette subfamily C member 8): involved in, IEA
- ACTN2 (actinin alpha 2): involved in, IDA PMID:17110593
- ADORA1 (adenosine A1 receptor): involved in, IEA
- ADRA2A (adrenoceptor alpha 2A): involved in, ISS PMID:1354394
- DLG1 (discs large MAGUK scaffold protein 1): involved in, IDA PMID:12970345
- DRD1 (dopamine receptor D1): involved in, ISS
- KIF5B (kinesin family member 5B): involved in, IDA PMID:19675065
- STK39 (serine/threonine kinase 39): involved in, IEA
- TREM2 (triggering receptor expressed on myeloid cells 2): involved in, IEA; ISS (occurs in microglial cell) PMID:29518356

Further genes annotated to more specific terms (23):
- ATP1B1 (ATPase Na+/K+ transporting subunit beta 1)
- KCNC1 (potassium voltage-gated channel subfamily C member 1)
- ANO6 (anoctamin 6)
- KCNJ2 (potassium inwardly rectifying channel subfamily J member 2)
- KCNN4 (potassium calcium-activated channel subfamily N member 4)
- ATP1B2 (ATPase Na+/K+ transporting subunit beta 2)
- KCNE5 (potassium voltage-gated channel subfamily E regulatory subunit 5)
- FHL1 (four and a half LIM domains 1)
- ATP1B3 (ATPase Na+/K+ transporting subunit beta 3)
- FLNA (filamin A)
- KCNQ1 (potassium voltage-gated channel subfamily Q member 1)
- KCNIP2 (potassium voltage-gated channel interacting protein 2)
- ANK2 (ankyrin 2)
- NOS1AP (nitric oxide synthase 1 adaptor protein)
- OPRK1 (opioid receptor kappa 1)
- AKAP6 (A-kinase anchoring protein 6)
- AKAP7 (A-kinase anchoring protein 7)
- KCNE1 (potassium voltage-gated channel subfamily E regulatory subunit 1)
- AMIGO1 (adhesion molecule with Ig like domain 1)
- NPPA (natriuretic peptide A)
- MIR21 (microRNA 21)
- KCNC2 (potassium voltage-gated channel subfamily C member 2)
- KCNH2 (potassium voltage-gated channel subfamily H member 2)
